Organism: Homo sapiens
Source: Enrichr library huMAP
Set type: proteins that physically interact with the named protein or belong to its complex
Resource: http://proteincomplexes.org/

Genes (24):
PSMD8 PSMD9 PSMD12 PSMD1 PSMD5 PSMD10 PSMA8 PSMD11 PSMD7 PSMD6 PSMC2 PSMC5 UBE3A USP14 PSMD13 ADRM1 PSMD4 PSMC3 PSMD3 PSMC1 PSMC6 PSMD2 PAAF1 PSMD14

Gene list: PSMC4
